# cranial suture

Organism: Mus musculus
Source: Alliance of Genome Resources curated wild-type expression
Aspect: anatomical structure

Genes expressed here (6):
- Frem1 (Fras1 related extracellular matrix protein 1): (TS24, RNA in situ) PMID:21931569
- Runx2 (runt related transcription factor 2): (TS28, knock-in reporter) PMID:10072783
- Gsk3b (glycogen synthase kinase 3 beta): (TS28, knock-in reporter) PMID:23185619
- Edil3 (EGF-like repeats and discoidin I-like domains 3): (TS27, knock-in reporter) PMID:27505251
- Efnb2 (ephrin B2): (TS28, knock-in reporter) PMID:23129351; (TS27, knock-in reporter) PMID:23129351
- Gsk3a (glycogen synthase kinase 3 alpha): (TS28, knock-in reporter) PMID:23185619

Further genes annotated to more specific terms (61):
- Acta2 (actin alpha 2, smooth muscle, aorta)
- Bcl11b (B cell leukemia/lymphoma 11B)
- Bglap (bone gamma carboxyglutamate protein)
- Bglap2 (bone gamma-carboxyglutamate protein 2)
- Bmp4 (bone morphogenetic protein 4)
- Bmp8a (bone morphogenetic protein 8a)
- Capn6 (calpain 6)
- Col10a1 (collagen, type X, alpha 1)
- Col1a1 (collagen, type I, alpha 1)
- Col1a2 (collagen, type I, alpha 2)
- Col22a1 (collagen, type XXII, alpha 1)
- Col2a1 (collagen, type II, alpha 1)
- Col5a1 (collagen, type V, alpha 1)
- Col8a1 (collagen, type VIII, alpha 1)
- Cpxm2 (carboxypeptidase X, M14 family member 2)
- Ctnna2 (catenin alpha 2)
- Cyp26b1 (cytochrome P450, family 26, subfamily b, polypeptide 1)
- Dkk1 (dickkopf WNT signaling pathway inhibitor 1)
- Fgf1 (fibroblast growth factor 1)
- Fgf10 (fibroblast growth factor 10)
- Fgf11 (fibroblast growth factor 11)
- Fgf12 (fibroblast growth factor 12)
- Fgf13 (fibroblast growth factor 13)
- Fgf14 (fibroblast growth factor 14)
- Fgf15 (fibroblast growth factor 15)
- Fgf16 (fibroblast growth factor 16)
- Fgf17 (fibroblast growth factor 17)
- Fgf18 (fibroblast growth factor 18)
- Fgf2 (fibroblast growth factor 2)
- Fgf20 (fibroblast growth factor 20)
- Fgf21 (fibroblast growth factor 21)
- Fgf23 (fibroblast growth factor 23)
- Fgf5 (fibroblast growth factor 5)
- Fgf6 (fibroblast growth factor 6)
- Fgf7 (fibroblast growth factor 7)
- Fgf8 (fibroblast growth factor 8)
- Fgf9 (fibroblast growth factor 9)
- Fgfr1 (fibroblast growth factor receptor 1)
- Fgfr2 (fibroblast growth factor receptor 2)
- Fgfr3 (fibroblast growth factor receptor 3)
- Ibsp (integrin binding sialoprotein)
- Icam1 (intercellular adhesion molecule 1)
- Igfbp3 (insulin-like growth factor binding protein 3)
- Il11ra1 (interleukin 11 receptor subunit alpha 1)
- Lgr5 (leucine rich repeat containing G protein coupled receptor 5)
- Mlip (muscular LMNA-interacting protein)
- Msx2 (msh homeobox 2)
- Myh8 (myosin, heavy polypeptide 8, skeletal muscle, perinatal)
- Nell1 (NEL-like 1)
- Postn (periostin, osteoblast specific factor)
- Sfrp2 (secreted frizzled-related protein 2)
- Sgms2 (sphingomyelin synthase 2)
- Six1 (sine oculis-related homeobox 1)
- Sox9 (SRY (sex determining region Y)-box 9)
- Spon1 (spondin 1, (f-spondin) extracellular matrix protein)
- Tcf12 (transcription factor 12)
- Tcf7 (transcription factor 7, T cell specific)
- Tnmd (tenomodulin)
- Tnn (tenascin N)
- Twist1 (twist basic helix-loop-helix transcription factor 1)
- Zic1 (zinc finger protein of the cerebellum 1)

Identifier: EMAPA:35263
Parent terms: is a craniofacial suture; part of chondrocranium
Child terms with annotated genes: sagittal suture (9); coronal suture (31); frontal suture (31); lambdoid suture (4); squamo-parietal suture (2); fontanelle (2); cranial suture mesenchyme (13); cranial suture mesenchyme (13); cranial suture osteogenic front (9); cranial suture osteogenic front (9)
